# STRADA

Organism: Homo sapiens
Source: Harmonizome dataset Pathway Commons Protein-Protein Interactions
Set type: interacting protein
Association: protein-protein associations from low-throughput or high-throughput protein-protein interaction data
Measurement: association by data aggregation

STE20-related kinase adaptor alpha. The protein encoded by this gene contains a STE20-like kinase domain, but lacks several residues that are critical for catalytic activity, so it is termed a 'pseudokinase'. The protein forms a heterotrimeric complex with serine/threonine kinase 11 (STK11, also known as LKB1) and the scaffolding protein calcium binding protein 39 (CAB39, also known as MO25). The protein activates STK11 leading to the phosphorylation of both proteins and excluding STK11 from the nucleus. The protein is necessary for STK11-induced G1 cell cycle arrest. A mutation in this gene has been shown to result in polyhydramnios, megalencephaly, and symptomatic epilepsy (PMSE) syndrome. Multiple transcript variants encoding different isoforms have been found for this gene. Additional transcript variants have been described but their full-length nature is not known. [provided by RefSeq, Sep 2009] (NCBI Entrez Gene Database, 92335)

Genes (34):
STRADB, PRKACA, PRKAA1, STK11, NRF1, SIK3, PRKAB2, KIF23, PRKAA2, HSPA1B, PRKAG2, USP11, PRKAB1, RPAP3, SIK2, BRSK2, HSP90AA1, SMARCC1, SIK1, SMAD4, UBC, CDC37, CAB39L, CAB39, XPO1,
MARK2, PRKAG3, SMARCA4, LIMS1, PRKAG1, MARK4, FKBP5, FBXL19, BRSK1

Link: http://www.ncbi.nlm.nih.gov/gene/92335
